Organism: Gallus gallus
Source: Gene Ontology annotations
Aspect: biological process
Evidence codes: IEA electronic annotation

Genes annotated directly (1):
- CTSD (cathepsin D): involved in, IEA

GO term: lipoprotein catabolic process
The chemical reactions and pathways resulting in the breakdown of any conjugated, water-soluble protein in which the covalently attached nonprotein group consists of a lipid or lipids.
Identifier: GO:0042159
Synonyms: lipoprotein breakdown; lipoprotein catabolism; lipoprotein degradation
Parent terms: is a protein catabolic process; is a lipoprotein metabolic process
